# NarL iModulon

Organism: Escherichia coli K-12 MG1655
Source: iModulonDB, dataset precise815
Method: independent component analysis of an RNA expression compendium
Expression variance explained: 0.29%

Member genes:
- narK (b1223): nitrate:nitrite antiporter NarK [Inorganic ion transport and metabolism]
- narG (b1224): nitrate reductase A subunit alpha [Energy production and conversion]
- fdnG (b1474): formate dehydrogenase N subunit alpha [Energy production and conversion]
- ydjY (b1751): 4Fe-4S ferredoxin-type domain-containing protein YdjY
- yeaR (b1797): DUF1971 domain-containing protein YeaR [Inorganic ion transport and metabolism]
- napA (b2206): periplasmic nitrate reductase subunit NapA [Energy production and conversion]
- napD (b2207): NapA signal peptide-binding chaperone NapD [Inorganic ion transport and metabolism]
- napF (b2208): ferredoxin-type protein [Energy production and conversion]
- nirB (b3365): nitrite reductase catalytic subunit NirB [Energy production and conversion]
- nirD (b3366): nitrite reductase subunit NirD [Inorganic ion transport and metabolism]

Regulator: NarL
Category: Nitrogen Metabolism
Overlap with the known regulon: precision 90%, recall 13%
